C15orf38-AP3S2
Homo sapiens, miEAA, miRTarBase mature

microRNAs (49):
hsa-miR-1199-5p hsa-miR-1247-3p hsa-miR-128-3p hsa-miR-140-3p hsa-miR-18a-5p hsa-miR-18b-5p hsa-miR-19a-3p hsa-miR-19b-3p hsa-miR-216a-3p hsa-miR-2467-3p hsa-miR-25-3p hsa-miR-32-5p hsa-miR-363-3p hsa-miR-367-3p hsa-miR-3681-3p hsa-miR-377-5p hsa-miR-3945 hsa-miR-4253 hsa-miR-4257 hsa-miR-4293 hsa-miR-4302 hsa-miR-449b-3p hsa-miR-4537 hsa-miR-455-3p hsa-miR-4716-5p
hsa-miR-4735-3p hsa-miR-4786-5p hsa-miR-500a-3p hsa-miR-508-5p hsa-miR-5186 hsa-miR-548m hsa-miR-6086 hsa-miR-635 hsa-miR-6499-3p hsa-miR-6512-3p hsa-miR-6516-5p hsa-miR-6720-5p hsa-miR-6751-3p hsa-miR-6774-5p hsa-miR-6807-5p hsa-miR-6828-5p hsa-miR-6849-3p hsa-miR-6862-5p hsa-miR-766-3p hsa-miR-767-5p hsa-miR-769-5p hsa-miR-7703 hsa-miR-92a-3p hsa-miR-92b-3p
